spermatogenic failure 19
Homo sapiens, Rat Genome Database disease ontology annotations

A spermatogenic failure that is characterized by autosomal recessive inheritance of sperm flagellar morphological abnormalities that has material basis in mutation in the CFAP43 gene on chromosome 10q25.

Identifier: DOID:0070170
Synonyms: SPGF19
Parent terms: is a autosomal recessive disease; is a spermatogenic failure
Evidence codes: IAGP association of genotype and phenotype; ISS sequence or structural similarity

Genes annotated directly (1):
- CFAP43 (cilia and flagella associated protein 43): IAGP from ClinVar; IAGP from OMIM; IAGP from ClinVar PMID:25741868; 2 more
